# Yaba-like disease virus 148R protein (gene: 148R)

Organism: Homo sapiens
Source: Enrichr library Virus-Host PPI P-HIPSTer 2020
Set type: human proteins that interact, or are predicted to interact, with a virus or viral protein
Resource: http://phipster.org/

Genes (418):
A6NKZ8, A8MQB9, A8MYG8, ABL1, ABTB1, ABTB2, ABTB3, ACAP1, ACAP2, ACAP3, ACBD6, ACBD7, ADAP1, AGAP1, AGAP11, AGAP2, AGAP3, AGAP4, AGAP5, AGAP7P, AKT1, AKT3, ANK1, ANK2, ANK3,
ANKAR, ANKDD1A, ANKDD1B, ANKEF1, ANKFN1, ANKFY1, ANKHD1, ANKIB1, ANKK1, ANKLE1, ANKLE2, ANKMY1, ANKMY2, ANKRA2, ANKRD1, ANKRD10, ANKRD11, ANKRD12, ANKRD13A, ANKRD13B, ANKRD13C, ANKRD16, ANKRD17, ANKRD18A, ANKRD18B,
ANKRD19P, ANKRD2, ANKRD20A1, ANKRD20A2P, ANKRD20A3P, ANKRD20A4P, ANKRD20A5P, ANKRD20A8P, ANKRD22, ANKRD23, ANKRD24, ANKRD26, ANKRD26P1, ANKRD27, ANKRD28, ANKRD29, ANKRD30A, ANKRD30B, ANKRD30BL, ANKRD31, ANKRD33, ANKRD33B, ANKRD34A, ANKRD34B, ANKRD34C,
ANKRD35, ANKRD36, ANKRD36B, ANKRD36C, ANKRD37, ANKRD39, ANKRD40, ANKRD42, ANKRD44, ANKRD45, ANKRD46, ANKRD49, ANKRD50, ANKRD52, ANKRD53, ANKRD54, ANKRD55, ANKRD6, ANKRD60, ANKRD61, ANKRD62, ANKRD63, ANKRD65, ANKRD66, ANKRD7,
ANKRD9, ANKS1A, ANKS1B, ANKS3, ANKS4B, ANKS6, ANKZF1, APP, ARAP1, ARHGEF28, ARX, ASAP1, ASAP3, ASB1, ASB10, ASB11, ASB12, ASB13, ASB14, ASB15, ASB16, ASB18, ASB2, ASB3, ASB4,
ASB5, ASB6, ASB7, ASB8, ASB9, ASPG, ASZ1, ATP1B1, AURKA, BANK1, BARD1, BCL3, BCOR, BCORL1, BRCA1, CALM1, CAMTA1, CAMTA2, CASKIN1, CASKIN2, CASP1, CASP10, CASP14, CASP2, CASP3,
CASP4, CASP5, CASP7, CASP8, CASP9, CCDC144A, CDK1, CDK11A, CDK11B, CDK13, CDK2, CDK20, CDK4, CDK6, CDK9, CDKL1, CDKL3, CDKN2A, CDKN2B, CDKN2C, CDKN2D, CHUK, CILK1, CLIP3, CLIP4,
CLK1, CLK2, CLK4, CLPB, CSNK1A1, CSNK1D, CSNK2A1, CTNNB1, CTTNBP2, CUL3, DAPK1, DAPK3, DGKI, DGKZ, DYRK2, DZANK1, EGFR, EHMT1, EHMT2, ELK3, EP300, ERBB2, ERBB3, ERBB4, ERF,
ESPN, ESPNL, ESR1, ETS2, ETV5, EZR, FANK1, FEM1A, FEM1B, FEM1C, FGG, GABPA, GABPB1, GABPB2, GIT2, GLS, GLS2, GPANK1, GRB2, GRK1, GRK5, GRK6, GSK3A, GSK3B, HACE1,
HECTD1, HIPK4, HSPA4, HSPA8, IBTK, ILK, INVS, KALRN, KANK1, KANK2, KANK3, KANK4, KIDINS220, LIMS2, LRRK1, LRRK2, MAP2K5, MAP4K1, MAP4K4, MAPK1, MAPK11, MAPK12, MAPK13, MAPK14, MAPK15,
MAPK3, MAPK4, MAPK7, MAPK8, MAST1, MELK, MIB1, MIB2, MINK1, MPHOSPH8, MTPN, MYO16, MYO3B, NFKB1, NFKB2, NFKBIA, NFKBIB, NFKBID, NFKBIE, NFKBIL1, NFKBIZ, NLK, NOTCH1, NOTCH2, NOTCH3,
NOTCH4, NRARP, NUAK1, NUDT12, OSBPL1A, OSTF1, PAK1, PAK2, PAK3, PAK4, PDPK1, PDPK2P, PHKG1, PHKG2, PIK3AP1, PLA2G6, PLCB2, PLEC, PLK1, PLK2, PLK3, PNCK, POTEA, POTEB, POTEB2,
POTEC, POTED, POTEE, POTEF, POTEG, POTEH, POTEI, POTEJ, POTEM, PPP1CA, PPP1CB, PPP1CC, PPP1R12A, PPP1R12B, PPP1R12C, PPP1R13B, PPP1R16A, PPP1R16B, PPP1R27, PPP2CA, PRICKLE1, PRICKLE2, PRKAA1, PRKACA, PRKACB,
PRKACG, PRKCA, PRKCD, PRKCH, PRKCI, PRKCQ, PRKG2, PRKY, PSKH1, PSMC1, PSMD1, PSMD10, PSMD4, PXN, Q5SRD3, Q5T2P9, RAI14, RBPJ, REL, RELA, RELB, RFXANK, RIPK4, RNASEL, RPS3,
SCYL2, SHANK1, SHANK3, SLF1, SMAP2, SNCAIP, SOWAHA, SOWAHB, SOWAHC, SOWAHD, SPIC, SQSTM1, SRC, STAT1, STAT3, STK24, STK25, STX2, SUMO2, TANC1, TANC2, TAP2, TBCK, TEX14, TNKS,
TNKS2, TNNI3K, TONSL, TP53, TRANK1, TRIM28, TRPA1, TRPC1, TRPC4, TRPC5, TRPC6, TRPC7, TRPV5, TRPV6, TUBA1A, TUBA1B, TUBA1C, TUBA3C, TUBA3E, TUBA4A, TUBA4B, TUBA8, TUBB, TUBB1, TUBB2A,
TUBB2B, TUBB4A, TUBB4B, TUBB6, TUBB8, UACA, UBC, UBD, USH1G, WTIP, YWHAB, YWHAE, YWHAG, YWHAH, YWHAQ, YWHAZ, ZDHHC13, ZDHHC17
